Organism: Mus musculus
Source: MSigDB 2026.2.Mm, Mammalian Phenotype Ontology

Members (33):
- Adar (adenosine deaminase, RNA-specific)
- Alas2 (aminolevulinic acid synthase 2, erythroid)
- Brd1 (bromodomain containing 1)
- Cdx1 (caudal type homeobox 1)
- Cdx4 (caudal type homeobox 4)
- Ddrgk1 (DDRGK domain containing 1)
- Ebp (EBP cholestenol delta-isomerase)
- Elp1 (elongator complex protein 1)
- Epor (erythropoietin receptor)
- Erg (ETS transcription factor)
- Etv2 (ets variant 2)
- F3 (coagulation factor III, tissue factor)
- Flt1 (FMS-like tyrosine kinase 1)
- Fosl1 (fos-like antigen 1)
- Gata1 (GATA binding protein 1)
- Gfi1b (growth factor independent 1B)
- Jak2 (Janus kinase 2)
- Klf1 (Kruppel-like transcription factor 1 (erythroid))
- Ldb1 (LIM domain binding 1)
- Med24 (mediator complex subunit 24)
- Myb (Myb proto-oncogene, transcription factor)
- Myc (Myc proto-oncogene, bHLH transcription factor)
- Pofut2 (protein O-fucosyltransferase 2)
- Rnh1 (ribonuclease/angiogenin inhibitor 1)
- Rpl38 (ribosomal protein L38)
- Socs3 (suppressor of cytokine signaling 3)
- Tal1 (T cell acute lymphocytic leukemia 1)
- Tfrc (transferrin receptor)
- Tgfb1 (transforming growth factor, beta 1)
- Tmod1 (tropomodulin 1)
- Tmod3 (tropomodulin 3)
- Zfp36l1 (zinc finger protein 36, C3H type-like 1)
- Zfpm1 (zinc finger protein, multitype 1)

Set: MP_ABNORMAL_EMBRYONIC_ERYTHROCYTE_MORPHOLOGY
any structural anomaly of the embryonic blood cells that carry oxygen; embryonic erythrocytes arise from yolk sac blood islands and express different types of hemoglobins (beta-H1, gamma-1 and zeta) than adult erythrocytes, and can enucleate in circulation
Exact source: MP:0004230
